rno-miR-539-3p
Rattus norvegicus, miRDB v6.0

Method: targets predicted by MirTarget, scored from 50 to 100; a score above 80 is most likely real

Predicted targets, score 80 to 90 (74):
- Nfyb (nuclear transcription factor Y subunit beta)
- Zfp532 (zinc finger protein 532)
- Ptp4a1 (protein tyrosine phosphatase 4A1)
- Cdk1 (cyclin-dependent kinase 1)
- Atrn (attractin)
- Rnf138 (ring finger protein 138)
- Pip5k1b (phosphatidylinositol-4-phosphate 5-kinase type 1 beta)
- Gtf2i (general transcription factor II I)
- Prpf38b (pre-mRNA processing factor 38B)
- Slc10a3 (solute carrier family 10, member 3)
- Cnot6l (CCR4-NOT transcription complex, subunit 6-like)
- Errfi1 (ERBB receptor feedback inhibitor 1)
- Pum2 (pumilio RNA-binding family member 2)
- Rrs1 (regulator of ribosome synthesis 1)
- Tmem39a (transmembrane protein 39a)
- Irx3 (iroquois homeobox 3)
- Itga6 (integrin subunit alpha 6)
- Hbp1 (HMG-box transcription factor 1)
- Dhrs7 (dehydrogenase/reductase 7)
- Epb41l1 (erythrocyte membrane protein band 4.1-like 1)
- Spock3 (SPARC/osteonectin, cwcv and kazal like domains proteoglycan 3)
- Kdm2b (lysine demethylase 2B)
- Slc5a9 (solute carrier family 5 member 9)
- Kctd15 (potassium channel tetramerization domain containing 15)
- Zbtb10 (zinc finger and BTB domain containing 10)
- Vezf1 (vascular endothelial zinc finger 1)
- Grm1 (glutamate metabotropic receptor 1)
- Dek (DEK proto-oncogene)
- Nectin1 (nectin cell adhesion molecule 1)
- Tafa5 (TAFA chemokine like family member 5)
- Cacnb2 (calcium voltage-gated channel auxiliary subunit beta 2)
- Plcb4 (phospholipase C, beta 4)
- Plekhg5 (pleckstrin homology and RhoGEF domain containing G5)
- Wee1 (WEE1 G2 checkpoint kinase)
- Tusc3 (tumor suppressor candidate 3)
- Slc38a2 (solute carrier family 38, member 2)
- Zmym6 (zinc finger MYM-type containing 6)
- Defb51 (defensin beta 51)
- Zfp518a (zinc finger protein 518A)
- Mitf (melanocyte inducing transcription factor)
- F3 (coagulation factor III, tissue factor)
- Ppp1r17 (protein phosphatase 1, regulatory subunit 17)
- Senp7 (SUMO specific peptidase 7)
- Clcf1 (cardiotrophin-like cytokine factor 1)
- Nup35 (nucleoporin 35)
- Pnrc1 (proline-rich nuclear receptor coactivator 1)
- Fbxo43 (F-box protein 43)
- Srsf1 (serine and arginine rich splicing factor 1)
- Fyttd1 (forty-two-three domain containing 1)
- Dvl2 (dishevelled segment polarity protein 2)
- Phf2 (PHD finger protein 2)
- Zfp266 (zinc finger protein 266)
- Rapgef5 (Rap guanine nucleotide exchange factor 5)
- Camta1 (calmodulin binding transcription activator 1)
- Elovl7 (ELOVL fatty acid elongase 7)
- Trpm7 (transient receptor potential cation channel, subfamily M, member 7)
- Ankrd17 (ankyrin repeat domain 17)
- Klf3 (KLF transcription factor 3)
- Nfat5 (nuclear factor of activated T-cells 5)
- Slc39a12 (solute carrier family 39 member 12)
- Casp8ap2 (caspase 8 associated protein 2)
- Golga2 (golgin A2)
- Selenok (selenoprotein K)
- Fbxo33 (F-box protein 33)
- Mat2b (methionine adenosyltransferase 2 non-catalytic beta subunit)
- 9330159F19Rikl (RIKEN cDNA 9330159F19 gene like)
- Lrrcc1 (leucine rich repeat and coiled-coil centrosomal protein 1)
- Siglecf (sialic acid binding Ig-like lectin F)
- Cep76 (centrosomal protein 76)
- Hmgxb4 (HMG-box containing 4)
- Fam107b (family with sequence similarity 107, member B)
- Xpo7 (exportin 7)
- Syngr3 (synaptogyrin 3)
- Nrxn1 (neurexin 1)

Predicted targets, score 90 to 100 (37):
- Anks1b (ankyrin repeat and sterile alpha motif domain containing 1B)
- Apaf1 (apoptotic peptidase activating factor 1)
- Arid4b (AT-rich interaction domain 4B)
- Arih1 (ariadne RBR E3 ubiquitin protein ligase 1)
- Cacna1c (calcium voltage-gated channel subunit alpha1 C)
- Cbln4 (cerebellin 4 precursor)
- Cldn16 (claudin 16)
- Cnot7 (CCR4-NOT transcription complex, subunit 7)
- Col11a1 (collagen type XI alpha 1 chain)
- Dcun1d4 (defective in cullin neddylation 1 domain containing 4)
- Emp2 (epithelial membrane protein 2)
- Fam117a (family with sequence similarity 117, member A)
- Fut9 (fucosyltransferase 9)
- Gngt1 (G protein subunit gamma transducin 1)
- Irf6 (interferon regulatory factor 6)
- Khdrbs2 (KH RNA binding domain containing, signal transduction associated 2)
- Kif11 (kinesin family member 11)
- Lrrc4 (leucine rich repeat containing 4)
- Med14 (mediator complex subunit 14)
- Nexmif (neurite extension and migration factor)
- Nfkbia (NFKB inhibitor alpha)
- Nptn (neuroplastin)
- Pdap1 (PDGFA associated protein 1)
- Ppp4r3b (protein phosphatase 4, regulatory subunit 3B)
- Rabggtb (Rab geranylgeranyltransferase subunit beta)
- Sephs1 (selenophosphate synthetase 1)
- Stx12 (syntaxin 12)
- Syvn1 (synoviolin 1)
- Tm9sf2 (transmembrane 9 superfamily member 2)
- Trappc2 (trafficking protein particle complex subunit 2)
- Trim63 (tripartite motif containing 63)
- Tut4 (terminal uridylyl transferase 4)
- Ubn1 (ubinuclein 1)
- Usp15 (ubiquitin specific peptidase 15)
- Zfp521 (zinc finger protein 521)
- Zfpm2 (zinc finger protein, multitype 2)
- Zswim4 (zinc finger, SWIM-type containing 4)

Transcript models since retired from RefSeq, score 80 or more (2):
NM_001106690 NM_001105894
